PER2
Homo sapiens, Harmonizome dataset Pathway Commons Protein-Protein Interactions

period circadian clock 2. This gene is a member of the Period family of genes and is expressed in a circadian pattern in the suprachiasmatic nucleus, the primary circadian pacemaker in the mammalian brain. Genes in this family encode components of the circadian rhythms of locomotor activity, metabolism, and behavior. This gene is upregulated by CLOCK/ARNTL heterodimers but then represses this upregulation in a feedback loop using PER/CRY heterodimers to interact with CLOCK/ARNTL. Polymorphisms in this gene may increase the risk of getting certain cancers and have been linked to sleep disorders. [provided by RefSeq, Jan 2014] (NCBI Entrez Gene Database, 8864)

Link: http://www.ncbi.nlm.nih.gov/gene/8864
Set type: interacting protein
Association: protein-protein associations from low-throughput or high-throughput protein-protein interaction data
Measurement: association by data aggregation

Genes (50):
- AHNAK (AHNAK nucleoprotein)
- AP2A1 (adaptor related protein complex 2 subunit alpha 1)
- AP2M1 (adaptor related protein complex 2 subunit mu 1)
- BMAL1 (basic helix-loop-helix ARNT like 1)
- BTRC (beta-transducin repeat containing E3 ubiquitin protein ligase)
- C1QBP (complement C1q binding protein)
- CLOCK (clock circadian regulator)
- CPS1 (carbamoyl-phosphate synthase 1)
- CRY1 (cryptochrome circadian regulator 1)
- CRY2 (cryptochrome circadian regulator 2)
- CSNK1D (casein kinase 1 delta)
- CSNK1E (casein kinase 1 epsilon)
- CUL1 (cullin 1)
- EIF4A1 (eukaryotic translation initiation factor 4A1)
- EIF5A (eukaryotic translation initiation factor 5A)
- ELAVL1 (ELAV like RNA binding protein 1)
- FAM110A (family with sequence similarity 110 member A)
- FAM110B (family with sequence similarity 110 member B)
- GAPVD1 (GTPase activating protein and VPS9 domains 1)
- GPI (glucose-6-phosphate isomerase)
- HNRNPA1 (heterogeneous nuclear ribonucleoprotein A1)
- LTV1 (LTV1 ribosome biogenesis factor)
- MCC (MCC regulator of Wnt signaling pathway)
- MDM2 (MDM2 proto-oncogene)
- MIF (macrophage migration inhibitory factor)
- NACA4P (NACA family member 4, pseudogene)
- NME1 (NME/NM23 nucleoside diphosphate kinase 1)
- NME2P1 (NME2 pseudogene 1)
- PCBP1 (poly(rC) binding protein 1)
- PER1 (period circadian regulator 1)
- PER3 (period circadian regulator 3)
- PFN1 (profilin 1)
- PGK1 (phosphoglycerate kinase 1)
- PKM (pyruvate kinase M1/2)
- PPIA (peptidylprolyl isomerase A)
- RAN (RAN, member RAS oncogene family)
- RRP12 (ribosomal RNA processing 12 homolog)
- SACK1H (scaffolding CK1 anchoring protein H)
- SKP1 (S-phase kinase associated protein 1)
- SNX24 (sorting nexin 24)
- STOX2 (storkhead box 2)
- TAGLN2 (transgelin 2)
- TIMELESS (timeless circadian regulator)
- TKT (transketolase)
- TNFRSF14 (TNF receptor superfamily member 14)
- TP53 (tumor protein p53)
- TPT1 (tumor protein, translationally-controlled 1)
- TSR1 (TSR1 ribosome maturation factor)
- UBC (ubiquitin C)
- VPS13B (vacuolar protein sorting 13 homolog B)
